GO term: T-tubule
Species: Drosophila melanogaster
Database: Gene Ontology annotations
Description: Invagination of the plasma membrane of a muscle cell that extends inward from the cell surface around each myofibril. The ends of T-tubules make contact with the sarcoplasmic reticulum membrane.
Identifier: GO:0030315
Synonyms: transverse tubule
Parent terms: is a cellular anatomical structure; part of sarcolemma
Aspect: cellular component
Evidence codes: IDA direct assay; IEA electronic annotation

Genes annotated directly (3):
- Ca-Ma2d (Ca[2+] channel Muscle-specific alpha2/delta subunit): located in, IDA PMID:30093550
- SclA (Sarcolamban A): located in, IDA PMID:23970561; IEA
- Dg (Dystroglycan): located in, IDA PMID:17881734
